# FLURANDRENOLIDE

Organism: Homo sapiens
Source: Probes & Drugs

Targets (11):
- ESRRA (estrogen related receptor alpha): modulator
- HIF1A (hypoxia inducible factor 1 subunit alpha): biochemical pActivity 8.2
- AMPC: biochemical pActivity 4.2
- RORC (RAR related orphan receptor C): biochemical pActivity 4.55
- ESRRB (estrogen related receptor beta): modulator
- PGR (progesterone receptor): biochemical pActivity 7.21
- ESRRG (estrogen related receptor gamma): modulator
- ABCB11 (ATP binding cassette subfamily B member 11): biochemical pActivity 4.15
- NPSR1 (neuropeptide S receptor 1): biochemical pActivity 6.5
- AR (androgen receptor): biochemical pActivity 4.93
- NR3C1 (nuclear receptor subfamily 3 group C member 1): agonist; cellular pActivity 8.52; drug target
